Organism: Mus musculus
Source: miEAA, miRPathDB GO Biological process mature

microRNAs (1):
- mmu-miR-211-5p

microRNA set: olfactory nerve development
